MP_ABNORMAL_EPIDERMAL_LAMELLAR_BODY_MORPHOLOGY
Mus musculus, MSigDB 2026.2.Mm, Mammalian Phenotype Ontology

any structural anomaly of a membrane-bounded organelle present in the epidermis, specialized for the storage and secretion of various substances (such as glycoproteins and acid phosphates), and which are arranged in the form of tightly packed, concentric, membrane sheets or lamellae

Exact source: MP:0009608

Members (13):
- Cers3 (ceramide synthase 3)
- Dgat2 (diacylglycerol O-acyltransferase 2)
- Nin (ninein)
- Nipal4 (NIPA-like domain containing 4)
- Zfp750 (zinc finger protein 750)
- Rarg (retinoic acid receptor, gamma)
- Scd2 (stearoyl-Coenzyme A desaturase 2)
- Snap29 (synaptosomal-associated protein 29)
- Pnpla1 (patatin-like phospholipase domain containing 1)
- Cd44 (CD44 antigen)
- Abca12 (ATP-binding cassette, sub-family A member 12)
- Cyp4f39 (cytochrome P450, family 4, subfamily f, polypeptide 39)
- Elovl1 (ELOVL fatty acid elongase 1)
